# Lymphatic_endothelial_cell

Organism: Homo sapiens
Source: Enrichr library Jensen TISSUES
Set type: genes or proteins expressed in a tissue or cell type
Resource: http://tissues.jensenlab.org/

Genes (9):
HSA-MIR-4760-5P, HSA-MIR-4795-5P, HSA-MIR-5002-3P, HSA-MIR-5007-3P, ITGA9, MIR4252, MIR4305, MIR4754, MIR507
